Organism: Homo sapiens
Source: Harmonizome dataset PFOCR Pathway Figure Associations 2024
Set type: pathway
Association: protein-pathway associations extracted from figures in published literature
Measurement: association by literature curation

Genes (12):
- BAD (BCL2 associated agonist of cell death)
- BLNK (B cell linker)
- BTK (Bruton tyrosine kinase)
- CSK (C-terminal Src kinase)
- EGR1 (early growth response 1)
- ETS1 (ETS proto-oncogene 1, transcription factor)
- GRB2 (growth factor receptor bound protein 2)
- LYN (LYN proto-oncogene, Src family tyrosine kinase)
- MTOR (mechanistic target of rapamycin kinase)
- PLCG2 (phospholipase C gamma 2)
- PTEN (phosphatase and tensin homolog)
- UNK (unk zinc finger)

Gene set: PMC3136489__F10
Pathways Activated during Human Asthma Exacerbation as Revealed by Gene Expression Patterns in Blood (Pathway Figure Optical Character Recognition, )
Study: PMC3136489
Link: https://pfocr.wikipathways.org/figures/PMC3136489__F10.html
